Organism: Homo sapiens
Source: miEAA, miRPathDB GO Biological process mature

microRNAs (2):
hsa-let-7b-5p, hsa-miR-155-5p

microRNA set: snRNA metabolic process
